GO term: thiamine triphosphate phosphatase activity
Species: Macaca mulatta
Database: Gene Ontology annotations
Description: Catalysis of the reaction: H2O + thiamine triphosphate = thiamine diphosphate + H+ + phosphate.
Identifier: GO:0050333
Parent terms: is a pyrophosphatase activity
Aspect: molecular function
Evidence codes: IBA biological aspect of ancestor; IEA electronic annotation

Genes annotated directly (1):
- THTPA (thiamine triphosphatase): enables, IEA; IBA
